Organism: Homo sapiens
Source: ChEA3 tissue library, lymphatic
Content: genes co-expressed with the factor in samples of this tissue

Co-expressed genes (300):
HMGA1P7, RP11-555K2.2, RP11-760D2.4, FTLP16, MTND6P13, LA16C-349E11.1, SNRPCP8, RP11-281O15.5, GAPDHP26, MZT1P2, RP11-756P10.7, RP11-294C11.8, AC104306.4, RP11-747I9.1, ELL2P4, AC171558.1, MAGEB5, OR6C64P, AC002523.1, CYCSP35, RP11-12D5.2, RP4-630C24.1, RP11-475F14.1, IGHD2OR15-2A, IGHD2OR15-2B,
TSPY20P, LARP7P3, RARRES2P9, UBL5P3, SLC5A4P1, RP11-266I3.8, VN1R71P, LACTBL1, RP11-864G5.7, GAMTP2, IFNL4P1, CTB-83J4.3, RP11-173D3.3, MED28P5, RP11-1217F2.21, RP11-467N20.7, RP4-590F24.1, BNIP3P33, RP11-76N22.1, KRTAP12-1, ZNF861P, ATP5F1EP1, AC016694.2, USP9YP27, BSNDP4,
OR5M14P, RP11-51E20.1, KRTAP20-4, ABC12-47043100G14.2, OR8A3P, RP11-638D14.1, NTF6B, RP1-269O5.3, RP13-60P5.2, FAM166AP9, OR9M1P, RP11-14J16.1, WI2-88277B6.1, CTD-2535P7.2, OR52Z1, MTND4LP18, AC006133.7, OR9S24P, RPL36P1, RP11-313I2.8, RP11-366M4.19, CTD-2011G17.1, RP11-644F5.17, ISCA1P3, AC068287.1,
RP11-541G7.4, RP11-16P20.2, AC226150.3, RP11-78E6.1, AC090955.5, AC006328.1, AC012005.2, RP11-510I6.3, FUNDC2P3, DUX4L25, CTD-2132H18.3, RP11-385N17.3, RP11-184C23.1, VCX2, RP11-669M2.2, RP11-464I4.1, AC100821.1, RP11-324E6.4, RP11-325K19.6, RP11-659P15.2, COTL1P2, CTC-457E21.4, CDRT15P5, RP11-413E6.2, RP11-215C7.3,
OR10AF1P, PGAM1P1, RNF138P2, RP4-813F11.3, OR6C71P, RP11-111N20.4, RP11-397K18.1, CTD-2309H9.4, RP11-89M20.1, RP11-118E9.1, MTND4P31, KRTAP19-6, AC069157.1, RP1-203C2.2, OR5AC1, RABEPKP1, SS18L2P2, LA16C-60G3.5, RP11-119F7.6, SLC2AXP1, GLYCAM1, MTND4P3, VN1R70P, ST6GALNAC2P1, PUDPP3,
RP11-1325J9.1, RP11-427G18.1, USP9YP18, RP11-76E17.1, CTD-2054H24.1, CTD-2258A20.3, RP11-822E23.4, RP11-178A10.3, RP4-663N10.2, AC000111.5, RP5-1033H2.1, RP11-1281K21.10, OR51F3P, NDUFS6P1, RP11-696F10.1, AC132479.4, RP1-85D24.2, RANP2, RP11-31H15.2, RP11-47G4.1, ACTR6P1, AC103563.3, RP11-56P9.4, AC090625.1, HMGN1P9,
RP11-478L17.1, CTB-118P15.3, LA16C-4G1.4, B3GNTL1P2, CCDC92B, MKNK2P1, AP000859.4, RP11-395B20.2, RP11-384D10.1, RP11-560L11.1, RP13-650G11.1, RP11-494I9.1, RP11-539D10.2, FAM166AP10, VN1R13P, RP4-799G3.1, OR5AQ1P, WBP1LP4, RP11-472F19.1, ANKRD54P1, PHB1P14, OR4F14P, RP11-358N4.6, RP11-1360M22.10, PDLIM1P2,
HSFY7P, HSFY8P, RP11-440L16.1, RPS29P28, RP11-250H24.7, RP1-209B9.2, HMGN1P4, OFD1P9Y, RP11-775A1.2, RP11-96C23.12, AC087499.8, GOT2P5, CTD-2533K21.2, GU182343.5, RP11-286H14.1, CT45A2, RP11-683L23.6, AC009892.5, RP11-65E10.1, CYP2C44, ABC8-43014700C16.1, AC004386.3, AC005042.1, AC005176.3, AC006366.3,
AC006390.4, AC006499.9, AC006989.2, AC007322.5, AC007967.2, AC008622.1, AC008641.1, AC009121.1, AC009161.1, AC010086.5, AC010141.6, AC010518.2, AC011380.1, AC012363.1, AC016734.1, AC018902.1, AC022210.1, AC026185.1, AC026449.1, AC055866.1, AC063956.1, AC063956.2, AC069499.1, AC073130.2, AC074033.1,
AC087651.1, AC091304.1, AC098784.1, AC104581.1, AC105009.1, AC107399.1, AC126407.1, AC137527.2, AF228730.5, AJ239318.1, AL049872.1, AL050303.12, AL135842.1, AL138751.1, AL158839.1, AL162426.1, AL353997.11, AL356135.1, AL645922.1, AP001888.1, BRK1P2, CDY19P, CDY8P, CH17-184J24.2, CH17-184J24.3,
CH17-184J24.4, CH17-184J24.5, CH17-220P3.1, CH17-220P3.2, CH17-220P3.3, CR753845.1, CR759815.1, CR847794.1, CT476828.1, CT476828.10, CT476828.12, CT476828.13, CT476828.14, CT476828.15, CT476828.16, CT476828.17, CT476828.18, CT476828.19, CT476828.2, CT476828.23, CT476828.24, CT476828.25, CT476828.3, CT476828.4, CT476828.6,
CT476828.7, CT476828.8, CT476828.9, CT47A10, CT47A2, CT47A3, CT47A4, CT47A5, CT47A8, CT47A9, CTC-360J11.6, CTC-394G3.1, CTD-2031P19.4, CTD-2057D4.2, CTD-2151L9.2, CTD-2331H12.9, CTD-2351A8.1, CTD-2579N5.4, DUX4L1, DUX4L2, DUX4L3, DBET, DUX4L5, DUX4L6, DUX4L7

Transcription factor: GSC2 (goosecoid homeobox 2)
